Gene set: PMC7102672 F5
Species: Homo sapiens
Database: Enrichr library PFOCR Pathways 2023
Study: PMC7102672
Set type: genes read from a pathway figure of a published paper
Resource: https://pfocr.wikipathways.org/

Genes (13):
UCP1, ILK, UBC, AQP7, FABP3, PPARA, MMP1, MMP1A, LPL, APC2, APOA2, CPT2, PLTP
